Organism: Rattus norvegicus
Source: Rat Genome Database disease ontology annotations
Evidence codes: ISO sequence orthology

Genes annotated directly (36):
- Tap2 (transporter 2, ATP binding cassette subfamily B member): ISO PMID:19480848
- Il12b (interleukin 12B): ISO from CTD PMID:21743469
- Tap1 (transporter 1, ATP binding cassette subfamily B member): ISO PMID:19480848
- Crp (C-reactive protein): ISO PMID:6605119 | disease progression, ISO PMID:22422197
- Runx3 (RUNX family transcription factor 3): ISO from CTD PMID:21743469
- Erap1 (endoplasmic reticulum aminopeptidase 1): ISO from CTD PMID:17952073
- Fcgr3a (Fc gamma receptor 3A): severity, ISO PMID:8453794
- Il17a (interleukin 17A): treatment, ISO PMID:24035250
- Pgf (placental growth factor): ISO PMID:21873332
- Antxr2 (ANTXR cell adhesion molecule 2): ISO from CTD PMID:20062062
- Tbkbp1 (TBK1 binding protein 1): ISO from CTD PMID:21743469
- Aspn (asporin): susceptibility, ISO PMID:20144272
- Jak2 (Janus kinase 2): susceptibility, ISO PMID:20627814
- Mthfr (methylenetetrahydrofolate reductase): susceptibility, ISO PMID:25060515
- Il6 (interleukin 6): ISO PMID:26339141
- Tlr5 (toll-like receptor 5): ISO PMID:20952467
- Tnfrsf1b (TNF receptor superfamily member 1B): ISO PMID:21317434
- Ano6 (anoctamin 6): ISO from CTD PMID:22138694 | severity, ISO PMID:23308121
- Vip (vasoactive intestinal peptide): ISO PMID:20340024
- RT1-Db1 (RT1 class II, locus Db1): severity, ISO PMID:19565552
- Kdm5a (lysine demethylase 5A): susceptibility, ISO PMID:24069348
- Igfbp3 (insulin-like growth factor binding protein 3): ISO PMID:9851264
- RT1-CE13 (RT1 class I, locus CE13): susceptibility, ISO PMID:8733445
- Card9 (caspase recruitment domain family, member 9): ISO from CTD PMID:21743469
- Ace (angiotensin I converting enzyme): susceptibility, ISO PMID:22876137
- Thbd (thrombomodulin): ISO PMID:21556780
- Il23r (interleukin 23 receptor): ISO from CTD PMID:17952073; ISO PMID:19522770
- Psmb9 (proteasome 20S subunit beta 9): ISO PMID:22034108
- Irak1 (interleukin-1 receptor-associated kinase 1): susceptibility, ISO PMID:20500689
- RT1-Ba (RT1 class II, locus Ba): severity, ISO PMID:19565552
- Ptger4 (prostaglandin E receptor 4): ISO from CTD PMID:21743469; ISO PMID:21743469
- Cyp1a1 (cytochrome P450, family 1, subfamily a, polypeptide 1): ISO PMID:12880680
- Adipoq (adiponectin, C1Q and collagen domain containing): ISO PMID:21122270
- Il1r2 (interleukin 1 receptor type 2): ISO from CTD PMID:20062062
- Tlr4 (toll-like receptor 4): ISO PMID:20952467
- RT1-Bb (RT1 class II, locus Bb): severity, ISO PMID:19565552

Shown not to apply (2):
- Il23r : no association, ISO PMID:19877036
- RT1-M5 (RT1 class Ib, locus M5): no association, ISO PMID:21927904

Disease: ankylosing spondylitis
An arthritis that results in inflammation in the joints of the spine and pelvis. The disease has symptom pain, has symptom stiffness in the spine, has symptom stiffness in the neck, has symptom stiffness in the hips, has symptom stiffness in the jaw and has symptom stiffness in the rib cage.
Identifier: DOID:7147
Synonyms: ankylosing spondylarthritides; ankylosing spondylarthritis; ankylosing spondyloarthritides; ankylosing spondyloarthritis; Bechterew's disease; Bechterew Disease
Parent terms: is a autoimmune disease of musculoskeletal system; is a ankylosis; is a primary immunodeficiency disease; is a spondylitis; is a arthritis
